Organism: Homo sapiens
Source: miEAA, GO Annotations indirect mature

microRNAs (97):
- hsa-let-7a-5p
- hsa-let-7b-5p
- hsa-let-7c-5p
- hsa-let-7d-5p
- hsa-let-7e-5p
- hsa-let-7f-5p
- hsa-let-7g-5p
- hsa-let-7i-5p
- hsa-miR-100-5p
- hsa-miR-1197
- hsa-miR-1199-3p
- hsa-miR-1226-5p
- hsa-miR-1245a
- hsa-miR-128-3p
- hsa-miR-1293
- hsa-miR-135a-3p
- hsa-miR-17-5p
- hsa-miR-185-5p
- hsa-miR-18a-3p
- hsa-miR-18b-3p
- hsa-miR-1914-3p
- hsa-miR-1915-3p
- hsa-miR-202-3p
- hsa-miR-216a-3p
- hsa-miR-24-3p
- hsa-miR-27a-3p
- hsa-miR-27a-5p
- hsa-miR-27b-3p
- hsa-miR-2909
- hsa-miR-3155a
- hsa-miR-3155b
- hsa-miR-3157-3p
- hsa-miR-3178
- hsa-miR-3184-5p
- hsa-miR-331-5p
- hsa-miR-3609
- hsa-miR-3613-3p
- hsa-miR-3681-3p
- hsa-miR-3929
- hsa-miR-3973
- hsa-miR-423-5p
- hsa-miR-4278
- hsa-miR-4284
- hsa-miR-4458
- hsa-miR-4478
- hsa-miR-4483
- hsa-miR-4486
- hsa-miR-4500
- hsa-miR-4649-5p
- hsa-miR-4651
- hsa-miR-4678
- hsa-miR-4684-5p
- hsa-miR-4726-3p
- hsa-miR-4793-3p
- hsa-miR-484
- hsa-miR-485-5p
- hsa-miR-508-5p
- hsa-miR-5194
- hsa-miR-520g-3p
- hsa-miR-520h
- hsa-miR-548ah-5p
- hsa-miR-548an
- hsa-miR-548c-3p
- hsa-miR-597-5p
- hsa-miR-608
- hsa-miR-6499-5p
- hsa-miR-6512-3p
- hsa-miR-661
- hsa-miR-665
- hsa-miR-6720-5p
- hsa-miR-6729-5p
- hsa-miR-6734-5p
- hsa-miR-6738-5p
- hsa-miR-6764-5p
- hsa-miR-6782-5p
- hsa-miR-6789-5p
- hsa-miR-6805-5p
- hsa-miR-6824-5p
- hsa-miR-6834-5p
- hsa-miR-6840-3p
- hsa-miR-6846-5p
- hsa-miR-6848-5p
- hsa-miR-6849-3p
- hsa-miR-6884-5p
- hsa-miR-6888-5p
- hsa-miR-6890-3p
- hsa-miR-7160-5p
- hsa-miR-7162-3p
- hsa-miR-766-3p
- hsa-miR-7703
- hsa-miR-7977
- hsa-miR-8062
- hsa-miR-8079
- hsa-miR-935
- hsa-miR-939-3p
- hsa-miR-98-5p
- hsa-miR-99a-5p

microRNA set: site-specific endodeoxyribonuclease activity, specific for altered base (GO:0016890)
